# Hydrocodone Action Pathway

Organism: Homo sapiens
Source: SMPDB, Enrichment Map gene sets

Genes (30):
ATP1A3, SLC6A2, DRD1, SLC6A4, PCSK2, ATP1A1, ATP1B4, KCNIP2, CACNB1, SCN1B, POMC, SLC6A3, ATP1B3, KCND2, FXYD2, OPRM1, CACNA2D2, CACNA1A, ATP1A2, CHRNB2, ATP1B1, GRIN2A, CHRNA4, ATP1B2, ATP1A4,
GRIN3A, ADRA1A, SCN10A, GRIN1, HTR1A

Identifier: SMP0000411
